# LS180

Organism: Homo sapiens
Source: Enrichr library DepMap WG CRISPR Screens Broad CellLines 2019
Set type: genes whose CRISPR knockout reduces the fitness of a cancer cell line
Resource: https://depmap.org/

Genes (320):
ABHD17A, ABT1, ACAD9, ACTR5, ADSS2, ALG12, ALG8, ANKRD17, AP1G2, ARID1A, ASH2L, ASNS, ATG13, ATIC, ATP5F1A, ATP5PB, ATP5PO, BLTP2, BORCS8, BPTF, BRD2, BTF3, C11orf65, C19orf25, C19orf67,
C2orf69, C3orf38, CAB39, CAND1, CAPS, CASC3, CCDC144NL, CCDC6, CCDC78, CCL1, CD320, CDCA3, CDH5, CENPL, CENPP, CEP135, CEP152, CEP68, CERS2, CHKA, CIAO2A, CKS2, CNIH1, COA5, COA6,
COMMD8, COP1, COQ7, COX10, COX11, COX18, COX19, COX4I1, COX6B1, COX8A, COXFA4, CPD, CRAMP1, CRIPT, CS, CSDE1, CSNK2A3, CST6, CTBP2, CTNNB1, CYFIP1, DARS2, DAXX, DDX39B, DET1,
DHX29, DMXL1, DNAJB6, DPM3, DPPA3, DPY30, DROSHA, EED, EFR3A, EHF, EIF2AK4, EIF3J, ELOF1, ELOVL1, EML6, FAAP24, FAM86C1P, FANCF, FBXO42, FDX1, FH, FIBP, FLII, FOXD4L1, FOXL2,
FOXRED1, FPGS, GATB, GATC, GEMIN2, GFPT1, GGNBP2, GLUL, GNS, GPR137, GPR45, GTF3C3, GTPBP8, H1-3, HES1, HNRNPCL1, HSD11B1L, IGHMBP2, ILK, INO80B, INTS12, IPPK, IRF2BP2, ITGAV, IWS1,
JMY, KEAP1, KIAA1143, KLF5, KNTC1, KPNA6, KRAS, KRTAP19-3, KRTAP5-9, KRTAP9-2, LCE1E, LCMT1, LIN52, LIPT1, LRRC10B, LRRC32, LSM10, LTB4R, LTB4R2, LTBP3, MALSU1, MAP3K7, MARK2, MCRS1, MDC1,
MDK, MDM2, MEAF6, MEN1, MICB, MIMS1, MOB2, MRPL1, MRPL22, MRPL23, MRPL24, MRPL37, MRPL46, MRPL51, MRPS15, MRPS2, MRPS28, MT2A, MTRNR2L1, MYB, NAA30, NAA40, NAGLU, NARS2, NDUFA10,
NDUFA3, NDUFA5, NDUFAF4, NDUFAF7, NDUFB2, NDUFB3, NDUFB7, NDUFB9, NDUFC1, NDUFC2, NDUFS1, NDUFS3, NDUFS8, NDUFV2, NMU, NOA1, NOTCH1, NPHP4, NPM3, NUFIP1, NUP37, NXT1, OPA1, OR4A47, OR4A5,
OR4C46, OR5A2, OST4, OXA1L, PACSIN3, PAGR1, PAICS, PALB2, PCED1B, PCNX3, PDE12, PDHB, PDS5A, PDSS1, PFAS, PFDN4, PHF23, PIK3CA, POLG, PPME1, PRPF39, PSENEN, PSMD9, PTGIS, PTPRF,
PTTG1, PYGM, PYURF, RAB10, RAB7A, RAD1, RAMAC, RASGRP2, RASL10B, RBM15, RBM18, RBM23, RBM4, RBX1, RFFL, RITA1, RNF103, RNF31, RPL22L1, SAP130, SCGB2A1, SCN3B, SCNM1, SCYL1, SENP1,
SGCE, SIVA1, SLBP, SLC1A5, SLC22A25, SLC35C1, SLC35G6, SLC39A10, SMAD7, SMARCA5, SNRPB2, SOX9, SPTSSA, SREBF1, STK40, STX10, SURF1, TAF13, TAF3, TAF6L, TBP, TCF7L2, TCIM, TGIF1, TIMM8B,
TIMMDC1, TIPRL, TM7SF2, TMED10, TMEM127, TPH2, TRAF2, TRIM9, TRIP13, TRIP6, TRMT10C, TRMT6, TRMT61B, TRNAU1AP, TTC7A, TUB, TUBD1, TVP23C, UAP1, UBE2Z, UCHL5, UQCC1, UQCC3, USP47, VEGFB,
VPS37C, VPS54, VPS72, WAPL, WARS2, WASHC3, WDR83OS, WRN, YPEL4, ZBTB39, ZBTB7A, ZC3H3, ZFP36L2, ZFR, ZNF133, ZNF24, ZNF33B, ZNF835, ZNRD2, ZPBP2
